Organism: Caenorhabditis elegans
Source: WormEnrichr library Anatomic Associations WormBase 2018
Set type: genes associated with an anatomical structure

Genes (14):
- hlh-29 (BHLH domain-containing protein)
- trak-1 (HAP1 N-terminal domain-containing protein)
- wrt-5 (Warthog protein 5)
- ser-3 (G-protein coupled receptors family 1 profile domain-containing protein)
- unc-53 (Adapter protein unc-53;Calponin-homology (CH) domain-containing protein)
- inx-5 (Innexin-5)
- unc-73 (CRAL-TRIO domain-containing protein;DH domain-containing protein;Rho guanine nucleotide exchange factor 26;Triple functional domain protein)
- alr-1 (Homeobox ARX homolog alr-1)
- lin-44 (Abnormal cell lineage protein 44)
- lite-1 (High-energy light unresponsive protein 1)
- ztf-16 (Zinc finger protein ztf-16)
- daf-6 (SSD domain-containing protein)
- mab-31 (Male abnormal protein mab-31)
- pnc-1 (nicotinamidase)

Set: PHso1L(WBbt:0004112)
